# secondary root

Organism: Homo sapiens
Source: Harmonizome dataset TISSUES Text-mining Tissue Protein Expression Evidence Scores
Set type: tissue
Association: protein-tissue associations from automated text-mining of biomedical literature
Measurement: association by text-mining

The main root of a plant is called the primary root; others are called secondary roots. (BRENDA Tissue and Enzyme Source Ontology, BTO_0001183)

Genes (31):
RCC2, GUSB, PTPRM, CACNA1F, SLC15A4, NTSR1, HMGB2, HM13, WIPF2, ME3, MN1, ATN1, FDPS, AOX1, KLHL27, HMGA1, RPE65, TXN, FKBP1A, MAPK1, SOD2, ANXA1, HPGDS, CAT, MGP,
RNASE3, RPS6KB1, HMGCR, RB1, GLUL, MMP3
